Organism: Homo sapiens
Source: ChEA3 tissue library, retina
Content: genes co-expressed with the factor in samples of this tissue

Co-expressed genes (300):
KAT6B, PDS5B, MEIS1, EPC2, CREB1, MED13L, PBX1, SNAPC3, ZNF292, ZNF354C, TTC21B, SENP7, CNTRL, ZNF608, AKT3, PAPOLG, N4BP2, STAG1, ZNF660, CENPC, ZBTB37, CNOT6L, USP47, TOP2B, RFX3,
ZNF678, MATR3, CSRNP3, RSF1, PCM1, NAA16, ARID4B, ACVR2A, ADGRB3, STXBP5L, ATF7IP, ZNF638, RP11-33B1.1, TUT4, NRXN1, MAGI1, PHIP, NSD3, ATAD2B, PHF20L1, XRN1, PAN3, TTLL7, SSBP2, PTPRG,
TRDMT1, ARMC8, EMSY, MSL2, ZNF197, NHLRC2, CXXC4, CHD7, FRYL, INTS8, ADGRL2, ZBTB10, THSD7A, AGO4, FAM117B, P2RY1, ZSCAN23, UBN2, KMT2E, RASGEF1B, SLCO5A1, PCF11, BHLHE22, CLASP2, RIPOR2,
PGAP1, FBXW7, ZNF654, LCORL, DPY19L2, CEP97, ZEB2, CEP290, GLCCI1, ZNF704, ZFP62, PURG, RBM12B, QTMAN, SCYL3, BTAF1, SECISBP2, SF3B1, CNOT2, POU2F1, BBIP1, NRCAM, MON2, RP3-403A15.5, UBR5,
ATM, DCAF16, CNTLN, HECTD2, SPAST, RCOR3, MRPS31P5, RP11-213G2.3, TNKS, KMT5B, KANSL1L, CCDC88A, CARF, TRIM33, ANKRD26, ELF2, FOXP2, SAMTOR, ZDHHC17, GRIA4, PTBP2, ANKRD20A2P, SEC22A, FAM184A, MLLT10,
BOD1L1, PBRM1, RGS17, NKTR, TET1, ANGEL2, SLC4A8, GPM6A, CRACD, RORB, DST, ZMYM2, FBXO38, FUT9, LATS1, UBXN7, CCNT2, CPSF6, NR2C2, GPATCH2, C2CD5, BCLAF1, PDIK1L, MAPK8, CEP162,
KIDINS220, PLEKHA8, GTF2IRD2B, ZNF454, MPPED2, SEMA3A, KAT6A, SRGAP3, LHX9, CEP85L, LGR4, BACH2, WDFY3, LCOR, C9orf72, KALRN, TUT7, PMS1, STOX2, ZSCAN12, GTF2I, EPC1, N4BP2L2, TRIM13, AMER2,
DCAF17, PLXNC1, PHF3, TRIM24, ILDR2, FAM184B, ZNF518A, NIPBL, TMEM161B, RASA1, BDP1, GRIP1, TDRD6, HNRNPU, PTAR1, RNF144A, DENND1B, EPM2AIP1, NSUN6, TBL1XR1, DMTF1, ANGPTL1, RBM48, REV1, RALGPS2,
SEMA5A, RSBN1, DENND11, SP3, CREBZF, RBBP4, PRDM13, MAP3K4, NEUROG2, PROKR1, ZBTB18, SUGT1, ADGRL3, JAKMIP2, ZNF385D, ERCC6L2, TRMT10B, ZNF141, NBEA, LRP6, DHX36, PPIEL, ARHGEF26, USP6NL, CRB1,
KLF12, CEP170, ARHGAP21, ZC3H13, KIT, TET2, PLEKHA1, SREK1, SMARCAD1, USP37, MOB3B, ZNF644, SNX13, VPS54, TTC23L, MTX3, CASD1, PLCL2, BAZ2B, FZD3, INO80D, RSRC2, SORCS1, LRRTM3, NCAM1,
TRIM71, CILK1, ARL5B, MAP1B, NUDT3, BMPR2, YTHDC1, CCDC89, RSPO2, CAMK4, SNCAIP, ZKSCAN1, RBPJ, CCDC14, CLVS1, KDM5A, ST18, SLC10A7, ZNF250, GLI3, NES, RPL12P30, ZFP37, OGA, ASH1L,
SHPRH, MYB, PHF14, SGCZ, ZNF84, ZKSCAN7, PRP4K, PTPRO, SEMA6A, U2SURP, ZNF318, B3GALT2, ZC3H12C, SKIDA1, HECW2, MARCKS, CSPP1, MTF2, RGS22, SOX4, ZNF510, PPM1L, PRDM1, MTCL3, SLF2

Transcription factor: ZEB1 (zinc finger E-box binding homeobox 1)
